Organism: Caenorhabditis elegans
Source: Alliance of Genome Resources disease annotations
Evidence codes: IEA electronic annotation

Associated genes (1):
- spt-16 (FACT complex subunit spt-16): implicated via orthology, IEA based on SUPT16H (Hsa), dre4 (Dme)

Disease: neurodevelopmental disorder with dysmorphic facies and thin corpus callosum
An autosomal dominant intellectual developmental disorder characterized by global developmental delay, impaired intellectual development with poor or absent speech and language, dysmorphic facial features, and corpus callosum abnormalities that has material basis in heterozygous mutation in the SUPT16H gene on chromosome 14q11.2.
Identifier: DOID:0070469
Synonyms: NEDDFAC; SUPT16H-RELATED CONDITION
Parent terms: is a autosomal dominant intellectual developmental disorder; is a Facies; is a Agenesis of Corpus Callosum
